Organism: Homo sapiens
Source: miEAA, miRPathDB GO Cellular component mature

microRNAs (5):
hsa-miR-101-3p, hsa-miR-3606-3p, hsa-miR-513a-3p, hsa-miR-513c-3p, hsa-miR-607

microRNA set: nascent polypeptide-associated complex
